GLIS2 (GLIS family zinc finger 2)
Homo sapiens, ChEA3 tissue library, heart

Content: genes co-expressed with the factor in samples of this tissue

Co-expressed genes (300):
SLC4A2, DLGAP4, NME2, SORBS3, TMEM184B, ZNF598, ARHGDIA, CLCN7, LMF1, HGS, BET1L, DLG4, MED15, CLSTN3, EFEMP2, SHISA5, MLLT1, KSR1, TMEM256-PLSCR3, EIF6, MARVELD1, ESS2, HPS1, GNB2, ABHD4,
RUSF1, GPAA1, AP2A2, GRAMD1A, CIC, PGLS, AMPD2, TRAF7, RUSC1, TMEM44, LZTS2, AGRN, PDCD6, ANXA4, CERS2, MORC2, CD99, RARA, SZRD1, ENTREP3, ADAMTS10, PXN, UNC45A, BACC1, ATXN7L3,
PMM1, TCIRG1, PTPN23, PACS1, PLXNB2, MARK4, SGSH, FOXS1, ISY1-RAB43, NUBP2, ABHD14B, CDC42EP1, SLC25A39, KCTD11, LMF2, GALNT2, ZYX, CCDC74A, EEIG1, NRBP2, ZDHHC8, DDOST, PCBP1, LRFN3, SCAF1,
RFNG, RBCK1, WHR1, GRINA, PALM, PLOD3, PRAF2, DENND6B, CTDNEP1, GIPC1, MGAT4B, TEAD3, TMEM42, PHLDA3, POFUT1, AGAP3, HEBP1, INF2, SMG9, NCKAP5L, RNPEP, DDR1, TBC1D10B, TRMT1, MGRN1,
TTYH3, CSNK1D, CTNS, SNAPC2, CENPBD2P, MAN1B1, MMP24OS, KLF16, NDST2, TPD52L2, RIPOR1, PIK3R2, TADA3, USP35, BOK, SDF4, MAZ, UBE2Z, MNT, NLGN2, FAM168A, MANBAL, CAPN5, P3H3, PITPNA,
MAPK7, RABAC1, EMP3, TSPAN17, YKT6, HDAC10, AGPAT1, CTIF, E4F1, KDELR1, GNPTG, STARD3, PTTG1IP, EML3, UBAC2, HDAC3, IDUA, RHOC, TTLL1, OS9, AP1B1, EPS8L2, SYDE1, HDAC7, ARHGEF5,
CHID1, RAB13, CNPY3, TRMT2A, PDLIM7, AP2S1, VAT1, CLSTN1, TM9SF4, SMG6, KIAA1191, RIC8A, CFAP410, DCTD, MAST3, SLC75A1, TBC1D2B, IMPDH1, PGAP6, GRN, RNF26, ATP13A2, B4GALT2, RNF126, SLC39A7,
CANT1, FOXC2, MAP2K2, B3GAT3, ZDHHC12, PTPN9, GPR108, ZSWIM8, ZNF707, AKT1S1, PRR12, CDK2AP1, DEAF1, EHD1, NFKBIL1, ACBD6, CCDC86, GOLGA2, ZFPL1, RELA, PPP1R14B, CMTM3, ZNF205, LDOC1, AP5Z1,
LRRC32, CHMP6, LY6E, TMEM214, BAHD1, CACFD1, ZFAND2B, CACNB3, NRSN2, HEXA, ADGRA2, MPDU1, COASY, UFC1, GPR137, SGSM2, FAM32A, ABCB8, MYO9B, MTA1, CTA-963H5.5, AP2A1, FN3KRP, SUPT5H, GMPPA,
GDPD5, BACE1, NOMO1, TMEM240, TGFB1I1, TMEM222, ZGLP1, SSH3, TBC1D9B, CUTA, CYSRT1, ZNF512B, CHPF, MTX1, AP2M1, KCTD13, MEAK7, CAPZB, ARHGAP23, MSTO1, LIME1, CORO1B, KLC2, SIX5, POLD4,
DAP, MON1B, STX5, DAGLA, ATP6V1F, SCAMP4, PPP1R18, ZNF316, ANXA8L1, NCBP2, AC012314.1, AC012314.2, AC012314.3, AC012314.4, AC012314.5, AC012314.6, CARHSP1, ZNF777, MTHFD1L, AMMECR1L, POMT1, TCEA2, B4GALT7, FAM53C, FOXK2,
VASN, RPL32P29, DBN1, SIRT6, FAM50A, ATN1, ATP6V0C, B4GALT3, PLXNA1, PTMS, GUK1, KCTD16, R3HDM4, SLC35C1, RETREG2, RP11-295K3.1, RAB11FIP5, ERGIC3, PPP1R35, CHCHD5, ARFIP2, IFITM3, NADK, CROCC, CRTC1
